Gene list: id4
Species: Homo sapiens
Database: Harmonizome dataset GeneRIF Biological Term Annotations
Description: inhibitor of DNA binding 4, dominant negative helix-loop-helix protein. This gene encodes a member of the inhibitor of DNA binding (ID) protein family. These proteins are basic helix-loop-helix transcription factors which can act as tumor suppressors but lack DNA binding activity. Consequently, the activity of the encoded protein depends on the protein binding partner. [provided by RefSeq, Dec 2011] (NCBI Entrez Gene Database, 3400)
Set type: biological term
Association: gene-biological term associations from literature-supported statements describing functions of genes
Measurement: association by literature curation

Genes (22):
- ADGRA3 (adhesion G protein-coupled receptor A3)
- AR (androgen receptor)
- BRCA1 (BRCA1 DNA repair associated)
- CDC42 (cell division cycle 42)
- DPP6 (dipeptidyl peptidase like 6)
- E2F1 (E2F transcription factor 1)
- ID1 (inhibitor of DNA binding 1)
- ID2 (inhibitor of DNA binding 2)
- ID3 (inhibitor of DNA binding 3)
- ID4 (inhibitor of DNA binding 4)
- MIR342 (microRNA 342)
- MMP2 (matrix metallopeptidase 2)
- NKX3-1 (NK3 homeobox 1)
- POU5F1 (POU class 5 homeobox 1)
- PTEN (phosphatase and tensin homolog)
- SOX2 (SRY-box transcription factor 2)
- SOX4 (SRY-box transcription factor 4)
- SPHKAP (SPHK1 interactor, AKAP domain containing)
- TGFB1 (transforming growth factor beta 1)
- TJP1 (tight junction protein 1)
- TP53 (tumor protein p53)
- TWIST1 (twist family bHLH transcription factor 1)
